positive regulation of lipid catabolic process
Mus musculus, Gene Ontology annotations

Any process that activates or increases the frequency, rate or extent of the chemical reactions and pathways resulting in the breakdown of lipids.

Identifier: GO:0050996
Synonyms: positive regulation of lipid breakdown; positive regulation of lipid catabolism; positive regulation of lipid degradation; up regulation of lipid catabolic process; up-regulation of lipid catabolic process; upregulation of lipid catabolic process
Parent terms: is a positive regulation of catabolic process; is a positive regulation of lipid metabolic process; is a regulation of lipid catabolic process
Regulates: positively regulates lipid catabolic process
Child terms with annotated genes: positive regulation of triglyceride catabolic process (10); positive regulation of fatty acid beta-oxidation (13); positive regulation of phospholipid catabolic process (5); positive regulation of glucosylceramide catabolic process (1)
Aspect: biological process
Evidence codes: IDA direct assay; IEA electronic annotation; IMP mutant phenotype; ISO sequence orthology

Genes annotated directly (9):
- Sctr (secretin receptor): involved in, IMP PMID:24273196; IDA PMID:30449620
- Abhd5 (abhydrolase domain containing 5): involved in, IMP PMID:22383684
- Il1b (interleukin 1 beta): involved in, IDA PMID:16865359
- Adipoq (adiponectin, C1Q and collagen domain containing): involved in, IDA PMID:12368907
- Clstn3 (calsyntenin 3): involved in, IDA PMID:36477540
- Prkce (protein kinase C, epsilon): acts upstream of or within, IMP PMID:19401415
- Adrb3 (adrenergic receptor, beta 3): involved in, IDA PMID:17032647
- Sct (secretin): involved in, IMP PMID:24273196; IDA PMID:30449620
- Adora1 (adenosine A1 receptor): involved in, ISO; IEA

Genes annotated directly: involved in, IEA; ISO (4):
- Adipor1 (adiponectin receptor 1)
- Angptl3 (angiopoietin-like 3)
- Apoa2 (apolipoprotein A-II)
- Apoa5 (apolipoprotein A-V)

Further genes annotated to more specific terms (25):
Abcd1, Abcd2, Acsl5, Akt2, Apoa4, Apoc2, Apoh, Cpt1a, Daglb, Enpp7, Fabp1, Fgf21, Irs1, Irs2, Ldlr, Mtln, Obp2a, Pla2g5, Pla2g6, Plin3, Plin5, Pnpla2, Prkaca, Prkcd, Twist1
